Toll-like receptor 8 (TLR8)
Therapeutic Target Database, clinical trial target

Gene: TLR8
Synonyms: UNQ249/PRO286; CD288 antigen; CD288
Class: Toll-like receptor
Function: Key component of innate and adaptive immunity. TLRs (Toll-like receptors) control host immune response against pathogens through recognition of molecular patterns specific to microorganisms. Acts via MYD88 and TRAF6, leading to NF-kappa-B activation, cytokine secretion and the inflammatory response.

Drugs by highest clinical status
Phase 2: Selgantolimod; Resiquimod (modulator); Afimetoran
Phase 1/2: NKTR-262
Phase 1: VTX-1463 (agonist); DN1508052; GSK5251738; MEDI9197 (agonist); SBT6050; CPG 52364 (antagonist); CV8102
Discontinued in Phase 2: VTX-2337 (modulator)
Discontinued in Phase 1/2: IM0-8400 (antagonist)
Investigative: VTX-744 (modulator); VTX-763 (antagonist); ODN-1411
